TAS2R10 (Homo sapiens): relations recorded in curated interaction databases

TAS2R10 interacts with HERPUD2 (IntAct/BioGRID) [PMID 32296183]; PDCD1LG2 (IntAct/BioGRID) [PMID 32296183]; RTP4 (IntAct/BioGRID) [PMID 32296183]; SSMEM1 (IntAct/BioGRID) [PMID 32296183].